Organism: Danio rerio
Source: FishEnrichr library GO Biological Process 2018
Set type: genes annotated to a Gene Ontology biological process

Genes (23):
- lft1 (lefty1)
- tbxta (T-box transcription factor Ta)
- dand5 (DAN domain BMP antagonist family member 5)
- atr (ATR checkpoint kinase)
- nphp4 (nephronophthisis 4)
- atp6ap1b (ATPase H+ transporting accessory protein 1b)
- ikzf5 (IKAROS family zinc finger 5)
- rbpja (recombination signal binding protein for immunoglobulin kappa J region a)
- furina (furin, paired basic amino acid cleaving enzyme a)
- gpr22a (G protein-coupled receptor 22a)
- acvr1l (activin A receptor, type 1 like)
- wtip (WT1 interacting protein)
- ndr1 (nodal-related 1)
- septin6 (septin 6)
- dld (deltaD)
- fgfr2 (fibroblast growth factor receptor 2)
- lamb1a (laminin subunit beta 1a)
- rargb (retinoic acid receptor, gamma b)
- rbpjb (recombination signal binding protein for immunoglobulin kappa J region b)
- rab23 (RAB23, member RAS oncogene family)
- noto (notochord homeobox)
- dharma (dharma)
- spaw (southpaw)

Gene list: determination of left/right asymmetry in lateral mesoderm (GO:0003140)
